Organism: Mus musculus
Source: Mouse Genome Informatics, Mammalian Phenotype annotations of single-gene genotypes

Genes whose perturbation gives this phenotype (6):
- Cd59a (CD59a antigen): Cd59a<tm1Bpm>/Cd59a<tm1Bpm> PMID:11435315
- Cd59b (CD59b antigen): Cd59b<tm1Jha>/Cd59b<tm1Jha> PMID:12594949
- Hpx (hemopexin): Hpx<tm1Altr>/Hpx<tm1Altr> PMID:10572107
- Mark2 (MAP/microtubule affinity regulating kinase 2): Mark2<tm1Hpw>/Mark2<+> PMID:11287624; Mark2<tm1Hpw>/Mark2<tm1Hpw> PMID:11287624
- Mocs2 (molybdenum cofactor synthesis 2): Mocs2<tm1(KOMP)Vlcg>/Mocs2<tm1(KOMP)Vlcg> PMID:27138983
- Myo1e (myosin IE): Myo1e<tm1.1Flv>/Myo1e<tm1.1Flv> PMID:19005011

Phenotype: hemoglobinuria
the presence of hemoglobin in the urine, including certain closely related pigments that are formed from slight alteration of the hemoglobin molecule
Identifier: MP:0000315
Synonyms: haemoglobinuria; increased urine haemoglobin level; increased urine hemoglobin level
Parent terms: is a increased urine protein level
